# endometrial stromal sarcoma

Organism: Mus musculus
Source: Alliance of Genome Resources disease annotations
Evidence codes: IEA electronic annotation

An endometrial stromal tumor that has material basis in connective tissue.

Associated genes (1):
- Kit (Kit proto-oncogene receptor tyrosine kinase): marker via orthology, IEA based on KIT (Hsa)

Identifier: DOID:4226
Synonyms: endometrial stromal sarcoma, high grade; endometrial stromal sarcomas; ESS; undifferentiated endometrial sarcoma
Parent terms: is a endometrial stromal tumor; is a Complex and Mixed Neoplasms
